Organism: Homo sapiens
Source: miEAA, miRWalk Pathways mature

microRNAs (97):
hsa-let-7a-5p, hsa-let-7b-5p, hsa-let-7e-5p, hsa-let-7f-5p, hsa-miR-1-3p, hsa-miR-100-5p, hsa-miR-101-3p, hsa-miR-103a-3p, hsa-miR-106a-5p, hsa-miR-106b-3p, hsa-miR-106b-5p, hsa-miR-10a-5p, hsa-miR-10b-5p, hsa-miR-1226-3p, hsa-miR-1229-3p, hsa-miR-125a-5p, hsa-miR-125b-2-3p, hsa-miR-125b-5p, hsa-miR-1260b, hsa-miR-128-3p, hsa-miR-1296-5p, hsa-miR-1301-3p, hsa-miR-130b-3p, hsa-miR-130b-5p, hsa-miR-132-3p,
hsa-miR-145-5p, hsa-miR-147b-3p, hsa-miR-148a-3p, hsa-miR-148b-3p, hsa-miR-149-5p, hsa-miR-151a-5p, hsa-miR-155-5p, hsa-miR-15a-5p, hsa-miR-16-5p, hsa-miR-17-3p, hsa-miR-17-5p, hsa-miR-182-5p, hsa-miR-183-5p, hsa-miR-185-5p, hsa-miR-186-5p, hsa-miR-18a-3p, hsa-miR-18a-5p, hsa-miR-18b-5p, hsa-miR-192-5p, hsa-miR-193b-3p, hsa-miR-196a-5p, hsa-miR-19b-3p, hsa-miR-20a-5p, hsa-miR-215-5p, hsa-miR-221-3p,
hsa-miR-222-3p, hsa-miR-23a-3p, hsa-miR-23b-3p, hsa-miR-24-3p, hsa-miR-26a-5p, hsa-miR-26b-5p, hsa-miR-27b-3p, hsa-miR-30a-5p, hsa-miR-30b-5p, hsa-miR-30c-5p, hsa-miR-30e-5p, hsa-miR-3181, hsa-miR-3198, hsa-miR-320a-3p, hsa-miR-320b, hsa-miR-324-3p, hsa-miR-324-5p, hsa-miR-328-3p, hsa-miR-331-3p, hsa-miR-339-3p, hsa-miR-339-5p, hsa-miR-342-5p, hsa-miR-361-5p, hsa-miR-421, hsa-miR-423-3p,
hsa-miR-423-5p, hsa-miR-455-3p, hsa-miR-484, hsa-miR-505-5p, hsa-miR-548b-3p, hsa-miR-590-3p, hsa-miR-615-3p, hsa-miR-629-3p, hsa-miR-629-5p, hsa-miR-652-3p, hsa-miR-671-5p, hsa-miR-7-5p, hsa-miR-744-5p, hsa-miR-760, hsa-miR-769-3p, hsa-miR-877-3p, hsa-miR-877-5p, hsa-miR-92a-3p, hsa-miR-92b-3p, hsa-miR-93-5p, hsa-miR-940, hsa-miR-99a-5p

microRNA set: WP111 Electron Transport Chain
